microRNA set: spindle localization
Species: Mus musculus
Database: miEAA, miRPathDB GO Biological process mature

microRNAs (1):
- mmu-miR-16-5p
